Organism: Homo sapiens
Source: Human Phenotype Ontology gene annotations

Genes with this phenotype in their diseases (1):
- SLC34A2 (solute carrier family 34 member 2): Pulmonary alveolar microlithiasis (ORPHA:60025, occasional)

Phenotype: Subpleural interstitial thickening
Increase in thickness of the subpleural interstitium.
Identifier: HP:0025178
Synonyms: Subpleural scarring
Parent terms: is a Abnormal subpleural morphology
